PMC5314117-tp2016204x3.xlsx-UP-in13DNR-gene Short Name
Homo sapiens, Enrichr library Rummagene signatures

Study: PMC5314117
Set type: gene sets mined from supplementary tables of open-access papers
Resource: https://rummagene.com/

Labelled up (712):
NBN, AGL, UBE3C, EPHA7, DPP8, KBTBD7, LAGE3, CEP170, SACS, UTP14A, DDX6, TIAM1, GMFB, BAZ1A, MLEC, YWHAQ, MEN1, SPEN, NSF, DYRK2, NOL6, DYNLL2, CCDC86, PGD, SNRPA1,
MYLIP, MFN1, SLC27A4, SULF2, LSG1, DNAJA2, SLC38A12, PPP2R1B, VAC14, MYH10, DLGAP5, PEG10, R3HDM1, SSB, MAT2B, COX7B, ITPKB, GTF2A1, KANK2, GDF6, DHX9, HMGB3, IMP3, STIL, TSLIG3A,
DUSP5, ARFGEF2, INSIG1, ZBTB12, ATAD3C, TPRG1L, NAA25, PAF1, SUZ12, SGO1, RAB38, PRR12, URB2, DENR, CELF2, DDX21, AASS, AP4E1, SLC7A6OS, TRMT61A, CABLES1, PHF3, SRSF4, VPS18, TRIM11,
WDR36, GPAM, SKI, UTP14C, KIF3B, MAGED1, WDR43, PAK2, TENT4B, TICRR, PURB, DDX3X, BRIP1, EML4, COL2A1, HSPA14, CETN2, G3BP1, RAB39A, CDC27, NELFCD, DDX24, DPH2, NRXN3, HMGB1,
TOP1, EIF3B, RPF1, XPO5, ATP6V1C1, MYH14, ISL1, OTUD3, LGALS3BP, ZC3HAV1L, HK2, ZNF326, PKM, PPM1F, DDX1, ESPL1, DHX29, WDR44, B4GALT6, XYLB, EBF2, HSP90AA1, SH3PXD2A, SETX, DDX54,
SEH1L, TRIB2, SAPCD2, SNX2, FAM217B, PRKAR2B, NOM1, HMCES, WBP11, HOXC13, FLI1, HIPK2, CSK, PWP1, ATP6V1B2, WNT5A, DYNC1LI2, CENPW, PRP4K, LYPD1, TARS3, BRCC3, RIMOC1, FAT3, LZTS1,
UBE2NL, MCC, AKAP1, ACTR2, MAP3K3, MFN2, PEBP1, KPNA2, AHSA1, NOP2, LGR4, CHORDC1, DESI2, LRRC58, HNRNPH1, NOTCH2, FOXK1, ZC3HAV1, PDIA4, DNAJA1, KAZN, PGRMC1, PRPF8, LTN1, XRCC2,
AIFM1, IGFBPL1, DHCR24, UBE2G2, PHF6, WDR3, CYLD, RTL8A, CCT2, CA8, LARP4, PSMA4, CLSPN, KIAA0586, TCF4, BCL2L11, NKRF, SYNJ1, GALNT2, HDGF, ILF3, TDP2, RHBDF2, SPTY2D1, B3GALT6,
STEAP3, TRIM3, PHRF1, DYNLL1, PFAS, STK26, ALDH18A1, SGO2, PRRC2C, DPYSL2, MRPS23, TBK1, ARL1, RRP9, SLFNL1, DOCK4, SELENOI, FOXA1, LGR5, SMAD6, MKI67, PUS7, AMMECR1, PIP4K2C, HOXD13,
PHB1, UTP18, CUL4B, ZNF267, SPRED2, CMTM6, CNN2, MAK16, SLC8A1, RRBP1, DIP2B, GMCL1, HMGN3, RRP1, XPO4, BRI3BP, HSPD1, SNRNP70, B4GALT5, ABTB2, SLC7A2, AMD1, DHX37, FRMD6, DNAJC11,
MPHOSPH10, FREM2, PRKCA, U2AF2, PNN, PSMD6, CWC22, SPAST, SLC25A43, ARL5B, IREB2, DSP, SNRNP25, FMR1, LIN28B, MYO6, NAT10, SNRPGP15, SLC6A8, AGO1, SLFN13, ABCF2, BCLAF1, NAE1, MTF1,
TTC3, COIL, DPP9, YOD1, CSE1L, MRPL42, PWP2, HACD3, POP5, DEPDC1, HAS2, DEPDC1B, SHCBP1, SLC4A7, TENT5A, VMA21, OGDH, PAXIP1, SNRPG, TMEM201, PNPT1, KLHL21, NOL11, ESYT2, RBM33,
AURKAIP1, LPCAT1, UNCX, APEX2, RTL8C, BPGM, CASP2, SRSF7, TRAFD1, GPX4, YWHAG, SLCO4A1, GYS1, WASHC2C, GNPNAT1, GNS, SNIP1, WASHC2A, EPB41L2, RASL10B, POM121C, CCNF, SRP9, BPNT2, CALD1,
KBTBD8, COMMD4, FHOD1, HSPH1, CSTF2, SDF2L1, HELZ, CD2AP, SMCHD1, MSRB1, DDAH1, ADAR, FDFT1, HMGCR, SETD1B, ASXL2, PODXL, COA6, CBX1, PATL1, VBP1, YTHDF3, FTSJ3, ABCD3, ICE1,
MT-ND3, TRA2B, EHD3, DCP2, MCM10, USP16, DBN1, UGGT1, SHQ1, POU3F2, PIM2, PDCL3, ZNF398, TBX3, HSP90AB1, LAMP1, EDRF1, LIMA1, AGAP3, HNRNPR, TARBP1, POM121, IVNS1ABP, GNL3L, HSP90AB3P,
CBFB, FOXF1, BACE2, PDHB, TRAPPC10, TOR1AIP1, MTMR1, DCTPP1, ARPC5, PPARGC1B, LUC7L, NSDHL, KIT, SLC16A2, SCAMP2, UNKL, PPP1R9A, MRPL4, PHLPP2, FUBP1, HSPA4, MCL1, RBBP9, PPP1R14C, PDPN,
HMGCS1, VCL, RTL8B, PABPC4, TAF2, AMER1, PROX1, SOD1, HNRNPA2B1, SLC25A19, GNPTAB, NABP2, MED1, KIF14, MCCC2, HTATSF1, PIKFYVE, FCF1, RRP12, RLF, ARHGEF26, ARV1, POLR3A, RARS1, SLC25A5,
IKZF5, UTP15, ISYNA1, STIP1, SPRTN, CDC20, ADI1, SLFN11, HSP90AA4P, IPMK, SPDL1, EP400, TSR1, ZNF518B, MYSM1, RNF11, FBN1, TRIP12, MTMR9, PRDM15, COQ10B, EFR3B, PHACTR3, MATR3, NPTX1,
TNIK, TRMT6, PAG1, NDC1, CWF19L2, TCERG1, MTMR4, DDX18, FZD7, DNAJB6, PAPOLA, DARS2, PHTF2, PRPF38B, POM121B, CDK12, TANC1, CPNE3, PSMD1, TTK, TTF2, RFWD3, GTF3C6, HEXIM1, CTSA,
URB1, TMEM167A, ELAC2, BZW1, HSPA1B, SIK1, ISOC2, COA7, LRRC59, ELOA, GREB1L, ARHGAP20, NDUFA1, EN2, HIPK1, WDR4, PAWR, NIN, PNO1, SRM, BCCIP, MYO9B, TLE3, MAT2A, MAP3K21,
ZCCHC14, RAB31, SPRING1, ADARB1, SAP130, TIMM10, ABT1, CHCHD7, PHIP, STAT3, ASF1B, GMCL2, SNRPB2, AURKA, ANP32E, KIF23, ABCF2-H2BK1, PGAM4, ANKRD52, NUP153, HCFC1, BSN, GTPBP4, EEIG2, USPL1,
KCTD9, DDX52, FBXO33, ECT2, SART3, RTCB, KCNB2, PABIR2, KDM2A, MOB1A, COA4, MAP2K3, DLX1, BEX2, RNGTT, SLC6A6, MTM1, HSPA1A, SEC23IP, UBE2O, SLX4, RBM19, SUDS3, MT1X, UBE2N,
SACK1D, RANBP2, THOC2, POLR2K, IFNAR1, PDZRN3, SMYD5, SLC7A8, HAND1, MARS2, MYBBP1A, CTR9, TNFRSF21, ATAD2, DHX34, SC5D, MNX1, SLC12A2, PLEKHB2, API5, CCSAP, DTX3, IDE, RBM25, BOP1,
PUS1, ATL2, TASOR2, RRP1B, TSPAN12, TDG, PSMD12, POLR1A, MTR, NSUN2, SLC16A1, DTWD2, TSPAN13, ATAD3A, MLXIP, POLR2A, MORF4L1, NUP58, CALR, NKTR, BUB1, SFRP2, UTP20, CDK6, ARL4A,
SHISA2, CLTC, BMS1, PPRC1, RCOR1, SLC9A6, CPSF2, ZMPSTE24, POP1, PIGA, TFRC, ATF7IP2, ANAPC2, ECHDC1, KPNA3, SEC23A, SREK1, RALGAPB, KIF18B, SNX11, WSCD1, SKIC8, ARHGAP5, MIDEAS, LHX1,
BEX1, MT2A, GEMIN5, CHMP1A, UBN2, NCAPG2, AURKB, G6PD, CNOT4, ZBTB33, UHMK1, ETS1, SLC51A, RSAD1, ABCF1, TMTC1, ISOC1, PPM1H, SNRNP40, SCAF4, PIGW, TRIM24, RTN4RL1, GINS1, GPX3,
SLC35F1, HEATR3, SORT1, RCN2, CDC5L, RIF1, SLC35B4, TIGAR, DAZAP2, MRPL27, NKD2, CCNB1, LDLR, CCT8, MARVELD2, ESF1, BCAS2, CLINT1, ATAD3B, MAP2K4, ENPP4, U2AF1, TBC1D4, HYOU1, UPRT,
USP14, CLUH, SURF6, PREX2, GOLIM4, PRDX3, GCH1, EZH2, CTNNB1, CAND1, ZBTB18, ALDH1A2, PAXBP1, DDX23, IWS1, SQLE, PGAM1, CTCF, ANKRD40, CEP135, NUDC, POLR3B, KCNQ2, GNA11, GJA1,
QTRT2, CLPTM1, HNRNPM, AP3M1, SRSF10, GPRIN3, FZD1, EXOC8, POLR3K, C1GALT1C1, SLC25A13, MPV17L2
